Organism: Homo sapiens
Source: Rat Genome Database disease ontology annotations
Evidence codes: EXP inferred from experiment; IAGP association of genotype and phenotype; ISO sequence orthology; ISS sequence or structural similarity

Genes annotated directly (397):
- ABCA4: IAGP from ClinVar PMID:10090887; IAGP from ClinVar PMID:10958761; IAGP from ClinVar PMID:21911583; 1 more
- ABCB4 (ATP binding cassette subfamily B member 4): IAGP from ClinVar PMID:17726488
- ABCC9: IAGP from ClinVar PMID:22608503
- ACAD8: IAGP from ClinVar PMID:17304052
- ACADM: IAGP from ClinVar PMID:11346377
- ACD: IAGP from ClinVar PMID:28492532
- ADAMTS18: IAGP from ClinVar PMID:25741868
- ADAMTS2: IAGP from ClinVar PMID:28492532
- ADGRV1: IAGP from ClinVar PMID:24033266
- ADNP: IAGP from ClinVar PMID:25741868
- ADORA2A: ISS from MouseDO
- AGL: IAGP from ClinVar PMID:12442284
- AIP: IAGP from ClinVar PMID:28492532
- AIRE: IAGP from ClinVar PMID:18682433
- ALDH18A1: IAGP from ClinVar PMID:28492532
- ALK: IAGP from ClinVar PMID:25741868
- ALMS1: IAGP from ClinVar PMID:25741868; IAGP from ClinVar PMID:28492532
- ANKZF1: IAGP from ClinVar PMID:28492532
- ANO5: IAGP from ClinVar PMID:21186264
- APC: IAGP from ClinVar PMID:25741868
- ARHGEF9 (Cdc42 guanine nucleotide exchange factor 9): IAGP from ClinVar PMID:28492532
- ARID1B: IAGP from ClinVar PMID:17576681; IAGP from ClinVar PMID:21801163; IAGP from ClinVar PMID:23160955; 2 more
- ARSA: IAGP from ClinVar PMID:15026521
- ARSL: IAGP from ClinVar PMID:17576681
- ASXL3: IAGP from ClinVar; IAGP from ClinVar PMID:25741868
- ATM (ATM serine/threonine kinase): IAGP from ClinVar PMID:17344846; IAGP from ClinVar PMID:19781682
- ATP2A1: IAGP from ClinVar PMID:28492532
- ATP7A (ATPase copper transporting alpha): IAGP from ClinVar PMID:28492532
- ATP7B: IAGP from ClinVar PMID:18373411
- ATP8A2 (ATPase phospholipid transporting 8A2): IAGP from ClinVar PMID:25741868
- ATRX (ATRX chromatin remodeler): IAGP from ClinVar PMID:10995512
- B3GALNT2: IAGP from ClinVar PMID:28492532
- BAP1: IAGP from ClinVar PMID:25741868
- BARD1: IAGP from ClinVar PMID:25741868
- BBS7: IAGP from ClinVar PMID:28492532
- BCHE: IAGP from ClinVar PMID:10446378
- BICD2: IAGP from ClinVar PMID:23664116; IAGP from ClinVar PMID:28492532
- BLM: IAGP from ClinVar PMID:25741868
- BMP2: EXP from CTD PMID:23396134
- BMP4: IAGP from ClinVar PMID:25741868
- BPTF: IAGP from ClinVar PMID:28942966
- BRAF: IAGP from ClinVar PMID:17704260; IAGP from ClinVar PMID:24033266; IAGP from ClinVar PMID:25741868
- BRCA1: IAGP from ClinVar; IAGP from ClinVar PMID:28492532
- BRCA2: IAGP from ClinVar PMID:10882858; IAGP from ClinVar PMID:21741379; IAGP from ClinVar PMID:25266736; 2 more
- BRIP1: IAGP from ClinVar PMID:16280053; IAGP from ClinVar PMID:25186627; IAGP from ClinVar PMID:25452441
- BTD: IAGP from ClinVar PMID:10206677
- CACNA1A: IAGP from ClinVar; IAGP from ClinVar PMID:25741868; IAGP from ClinVar PMID:28492532
- CACNA1C: IAGP from ClinVar PMID:23861362
- CACNA1G (calcium voltage-gated channel subunit alpha1 G): IAGP from ClinVar PMID:25741868
- CACNA1H (calcium voltage-gated channel subunit alpha1 H): IAGP from ClinVar PMID:25741868; IAGP from ClinVar PMID:28492532
- CACNA2D4: IAGP from ClinVar PMID:28492532
- CAPN3: IAGP from ClinVar PMID:14981715; IAGP from ClinVar PMID:28492532
- CARD11: IAGP from ClinVar PMID:17576681
- CAV1: IAGP from ClinVar PMID:25741868
- CCDC78: IAGP from ClinVar PMID:25741868
- CDH1: IAGP from ClinVar PMID:25186627; IAGP from ClinVar PMID:25741868
- CDH23: IAGP from ClinVar PMID:28492532
- CDK13: IAGP from ClinVar PMID:25741868
- CDKN2A: IAGP from ClinVar PMID:10070944
- CEBPA: IAGP from ClinVar PMID:19731081
- CEMIP2: IAGP from ClinVar PMID:25741868
- CHD2: IAGP from ClinVar; IAGP from ClinVar PMID:25384982
- CHD3: IAGP from ClinVar PMID:25741868
- CHD7 (chromodomain helicase DNA binding protein 7): IAGP from ClinVar PMID:16155193; IAGP from ClinVar PMID:25741868
- CHEK2: IAGP from ClinVar PMID:10617473; IAGP from ClinVar PMID:15492928; IAGP from ClinVar PMID:25085752; 1 more
- CHIT1: IAGP from ClinVar PMID:25741868
- CHRNB2: IAGP from ClinVar PMID:26467025
- CLCN1: IAGP from ClinVar PMID:10430417; IAGP from ClinVar PMID:10737121
- CLCN4: IAGP from ClinVar PMID:28492532
- CLPB: IAGP from ClinVar PMID:25597511
- COG4: IAGP from ClinVar PMID:19494034
- COL11A1: IAGP from ClinVar PMID:25741868; IAGP from ClinVar PMID:28492532
- COL11A2: IAGP from ClinVar PMID:15922184; IAGP from ClinVar PMID:24033266
- COL12A1: IAGP from ClinVar PMID:16199547; IAGP from ClinVar PMID:25741868; IAGP from ClinVar PMID:28492532
- COL17A1: IAGP from ClinVar PMID:16199547
- COL1A1: IAGP from ClinVar PMID:16786509; ISO PMID:22690110
- COL1A2: IAGP from ClinVar PMID:11288717; IAGP from ClinVar PMID:12362985; IAGP from ClinVar PMID:21520333; 2 more
- COL2A1: EXP from CTD PMID:17653045; IAGP from ClinVar PMID:16752401; IAGP from ClinVar PMID:17078022; 3 more | susceptibility, IAGP PMID:18276201
- COL3A1: IAGP from ClinVar PMID:17576681; IAGP from ClinVar PMID:20301667; IAGP from ClinVar PMID:25741868
- COL4A1: IAGP from ClinVar PMID:17078022
- COL4A4: IAGP from ClinVar PMID:12028435
- COL4A5: IAGP from ClinVar PMID:11223851
- COL5A1: IAGP from ClinVar PMID:19344236; IAGP from ClinVar PMID:22696272; IAGP from ClinVar PMID:25741868; 1 more
- COL6A1: IAGP from ClinVar; IAGP from ClinVar PMID:25741868
- COL7A1: IAGP from ClinVar PMID:28492532
- COL9A1: EXP from CTD PMID:16909383; IAGP from ClinVar PMID:25741868
- COL9A2: IAGP from ClinVar PMID:28492532
- COL9A3: IAGP from ClinVar PMID:25741868
- CPLANE1: IAGP from ClinVar PMID:25741868
- CPT2: IAGP from ClinVar PMID:10090476
- CR2: IAGP from ClinVar PMID:28492532
- CRAT: IAGP from ClinVar PMID:28492532
- CTNNA1: IAGP from ClinVar PMID:28492532
- CTSC: IAGP from ClinVar PMID:28492532
- CYP11B2: IAGP from ClinVar PMID:10965212
- CYP1B1: IAGP from ClinVar; IAGP from ClinVar PMID:10655546
- CYP21A2: IAGP from ClinVar PMID:12213891
- DDC: IAGP from ClinVar PMID:25001633
- DDX3X: IAGP from ClinVar; IAGP from ClinVar PMID:25741868
- DEF6: IAGP from ClinVar PMID:28492532
- DENND5B: IAGP from ClinVar PMID:25741868
- DIAPH1: IAGP from ClinVar PMID:28492532
- DICER1: IAGP from ClinVar PMID:28492532
- DIP2C: IAGP from ClinVar PMID:25741868
- DMD: IAGP from ClinVar PMID:25741868; IAGP from ClinVar PMID:28492532
- DNAJB6: IAGP from ClinVar PMID:25741868
- DNAJC17: IAGP from ClinVar PMID:28492532
- DNMT1: IAGP from ClinVar PMID:28492532
- DOCK7: IAGP from ClinVar PMID:17576681
- DOK7: IAGP from ClinVar PMID:16917026; IAGP from ClinVar PMID:25741868
- DPF2: IAGP from ClinVar PMID:25741868
- DSCAML1 (DS cell adhesion molecule like 1): IAGP from ClinVar PMID:28492532
- DSG2: IAGP from ClinVar PMID:23861362
- DSP: IAGP from ClinVar PMID:25741868; IAGP from ClinVar PMID:27532257
- DST: IAGP from ClinVar PMID:25741868
- DUOX2: IAGP from ClinVar PMID:25741868
- DVL1: IAGP from ClinVar PMID:25741868
- DYNC1H1: IAGP from ClinVar; IAGP from ClinVar PMID:23603762; IAGP from ClinVar PMID:28492532
- DYNC2I1 (dynein 2 intermediate chain 1): IAGP from ClinVar PMID:25741868
- DYRK1A: IAGP from ClinVar; IAGP from ClinVar PMID:25741868
- DYSF: IAGP from ClinVar PMID:17698709
- EARS2: IAGP from ClinVar PMID:22492562
- EBF3: IAGP from ClinVar PMID:25741868
- EDA: IAGP from ClinVar PMID:16583127
- EFEMP1: IAGP from ClinVar PMID:28492532
- EHMT1: IAGP from ClinVar PMID:16826528
- ELP1: IAGP from ClinVar PMID:28492532
- ENO3: IAGP from ClinVar PMID:25741868
- EP300: IAGP from ClinVar; IAGP from ClinVar PMID:28492532
- ETFDH (electron transfer flavoprotein dehydrogenase): IAGP from ClinVar PMID:16510302
- EXT2: IAGP from ClinVar PMID:25741868
- FANCG: IAGP from ClinVar PMID:25741868
- FASLG: IAGP from ClinVar PMID:28492532
- FBN1 (fibrillin 1): IAGP from ClinVar; IAGP from ClinVar PMID:10874320; IAGP from ClinVar PMID:11826022; 7 more
- FBN2: IAGP from ClinVar PMID:24033266; IAGP from ClinVar PMID:25741868; IAGP from ClinVar PMID:28492532
- FERMT1: IAGP from ClinVar; IAGP from ClinVar PMID:28492532
- FH: IAGP from ClinVar PMID:11865300
- FLNA: IAGP from ClinVar; IAGP from ClinVar PMID:16299064; IAGP from ClinVar PMID:25741868; 1 more
- FLVCR1: IAGP from ClinVar PMID:21070897; IAGP from ClinVar PMID:28492532
- FN1: IAGP from ClinVar PMID:25741868
- FPR1: IAGP from ClinVar PMID:28492532
- FRA10AC1: IAGP from ClinVar PMID:25741868
- FSCN2 (fascin actin-bundling protein 2, retinal): IAGP from ClinVar PMID:28492532
- GAA: IAGP from ClinVar PMID:18414213
- GABRA1: IAGP from ClinVar PMID:28492532
- GABRB3: IAGP from ClinVar PMID:28492532
- GARS1: IAGP from ClinVar PMID:28492532
- GATA2: IAGP from ClinVar PMID:21892162
- GATAD2B: IAGP from ClinVar; IAGP from ClinVar PMID:25741868
- GCK (glucokinase): IAGP from ClinVar PMID:27269892
- GDI1: IAGP from ClinVar PMID:25741868
- GFER: IAGP from ClinVar PMID:25741868
- GFM2: IAGP from ClinVar; IAGP from ClinVar PMID:28492532
- GGCX: IAGP from ClinVar PMID:18800149
- GHSR: IAGP from ClinVar PMID:14715843
- GJB2: IAGP from ClinVar PMID:10376574
- GJB6: IAGP from ClinVar PMID:18717672
- GJD2: EXP from CTD PMID:23396134
- GLRA2: IAGP from ClinVar PMID:25741868
- GLS: IAGP from ClinVar PMID:25741868
- GNAO1: IAGP from ClinVar PMID:25741868
- GPHN: IAGP from ClinVar PMID:28492532
- GPR179: IAGP from ClinVar PMID:22325361
- GPSM2: IAGP from ClinVar PMID:22578326
- GRIA3: IAGP from ClinVar PMID:20716669
- GRIA4: EXP from CTD PMID:23396134
- GUCY2D: IAGP from ClinVar PMID:10951519
- HACE1: IAGP from ClinVar PMID:26424145
- HBB: IAGP from ClinVar PMID:11830454; IAGP from ClinVar PMID:1353069
- HGF: IAGP PMID:16723436 | susceptibility, IAGP PMID:19471602
- HIVEP2: IAGP from ClinVar; IAGP from ClinVar PMID:12527760
- HUWE1: IAGP from ClinVar PMID:25741868
- IFT74: IAGP from ClinVar PMID:28492532
- IGF1: susceptibility, IAGP PMID:20435602; IAGP PMID:22332214; IAGP PMID:22509095
- IL12RB2: IAGP from ClinVar PMID:25741868
- IL1RAPL1: IAGP from ClinVar PMID:25741868
- ILDR1: IAGP from ClinVar PMID:24033266
- IQCE: IAGP from ClinVar PMID:25741868
- IRF2BPL: IAGP from ClinVar PMID:25741868
- IRX5: EXP from CTD PMID:22581230
- ITGAM (integrin subunit alpha M): IAGP from ClinVar PMID:25741868
- ITGB2: IAGP from ClinVar PMID:28492532
- ITPA: IAGP from ClinVar PMID:26224535
- KANSL1: IAGP from ClinVar PMID:25741868
- KCNA2: IAGP from ClinVar PMID:25741868
- KCNB1: IAGP from ClinVar PMID:25741868
- KCNH2: IAGP from ClinVar PMID:10973849
- KCNQ2: IAGP from ClinVar PMID:17576681
- KCNQ3: IAGP from ClinVar PMID:28492532
- KCNQ5: EXP from CTD PMID:23396134
- KDM5C: IAGP from ClinVar; IAGP from ClinVar PMID:25741868
- KLHL40: IAGP from ClinVar PMID:25741868
- KMT2A: IAGP from ClinVar PMID:25741868
- KMT2B: IAGP from ClinVar PMID:25741868
- LAMA1 (laminin subunit alpha 1): IAGP from ClinVar PMID:25105227
- LAMA2: EXP from CTD PMID:23396134; IAGP from ClinVar PMID:25741868 | susceptibility, IAGP PMID:27611182
- LIG4: IAGP from ClinVar PMID:28492532
- LMBRD1: IAGP from ClinVar PMID:25047945
- LMNA: IAGP from ClinVar PMID:10908904; IAGP from ClinVar PMID:16199547
- LONP1: IAGP from ClinVar PMID:28492532
- LRP2 (LDL receptor related protein 2): IAGP from ClinVar; IAGP from ClinVar PMID:25741868
- LRP5: IAGP from ClinVar; IAGP from ClinVar PMID:17576681
- LTBP2: IAGP from ClinVar PMID:28492532
- LZTS1 (leucine zipper tumor suppressor 1): IAGP from ClinVar PMID:28492532
- MAGEL2: IAGP from ClinVar PMID:25473036
- MAN2B1: IAGP from ClinVar PMID:28492532
- MAP2K2: IAGP from ClinVar PMID:16439621; IAGP from ClinVar PMID:22753777
- MC4R: IAGP from ClinVar PMID:18559663
- MCCC2: IAGP from ClinVar PMID:25741868
- MECP2: IAGP from ClinVar PMID:10508514
- MED12: IAGP from ClinVar PMID:25741868; IAGP from ClinVar PMID:28492532
- MEF2C: IAGP from ClinVar PMID:25741868
- MEFV: IAGP from ClinVar PMID:10090880
- MFAP5: IAGP from ClinVar PMID:28492532
- MFN2: IAGP from ClinVar PMID:25741868
- MITF: IAGP from ClinVar PMID:10578055
- MLH1: IAGP from ClinVar PMID:25741868
- MLYCD: IAGP from ClinVar PMID:28492532
- MME: IAGP from ClinVar PMID:25741868
- MMP2: IAGP PMID:20484597
- MPDZ: IAGP from ClinVar PMID:28492532
- MPO: IAGP from ClinVar PMID:15108282
- MPV17 (mitochondrial inner membrane protein MPV17): IAGP from ClinVar PMID:23714749
- MPZ: IAGP from ClinVar PMID:14711881
- MRPL3: IAGP from ClinVar PMID:28492532
- MRTFA: IAGP from ClinVar PMID:28492532
- MSH2: IAGP from ClinVar PMID:25741868
- MSH3: IAGP from ClinVar PMID:25741868
- MSH6: IAGP from ClinVar PMID:25741868
- MSL3: IAGP from ClinVar PMID:25741868
- MT-ATP6: IAGP from ClinVar PMID:25741868
- MT-CO1: IAGP from ClinVar PMID:15647368
- MT-ND1 (mitochondrially encoded NADH dehydrogenase 1): IAGP from ClinVar; IAGP from ClinVar PMID:25741868
- MT-TA: IAGP from ClinVar PMID:16476954; IAGP from ClinVar PMID:31965079
- MT-TL1: IAGP from ClinVar PMID:10799437
- MT-TV: IAGP from ClinVar PMID:31965079
- MT-TY: IAGP from ClinVar PMID:11071502
- MTOR: IAGP from ClinVar PMID:25741868
- MUTYH: IAGP from ClinVar PMID:11818965
- MYH11: IAGP from ClinVar PMID:25741868
- MYH3: IAGP from ClinVar PMID:25741868
- MYH6 (myosin heavy chain 6): IAGP from ClinVar PMID:28492532
- MYLK (myosin light chain kinase): IAGP from ClinVar PMID:25741868
- MYO7A (myosin VIIA): IAGP from ClinVar PMID:18181211
- NAA10: IAGP from ClinVar PMID:25741868
- NDUFAF6: IAGP from ClinVar PMID:28492532
- NDUFAF7: IAGP from ClinVar PMID:25741868
- NF1 (neurofibromin 1): IAGP from ClinVar PMID:10678181
- NLGN4X: IAGP from ClinVar PMID:18093521
- NLRP12: IAGP from ClinVar PMID:28492532
- NLRP3: IAGP from ClinVar PMID:11687797
- NOD2: IAGP from ClinVar PMID:11385576
- NOTCH1: IAGP from ClinVar; IAGP from ClinVar PMID:28492532
- NOTCH3: IAGP from ClinVar PMID:11102981; IAGP from ClinVar PMID:24086431
- NPR2: IAGP from ClinVar; IAGP from ClinVar PMID:28492532
- NSD2: IAGP from ClinVar PMID:25741868
- NTHL1: IAGP from ClinVar PMID:25741868
- NTRK1: IAGP from ClinVar PMID:25741868; IAGP from ClinVar PMID:28492532
- OCA2: IAGP from ClinVar PMID:10671067; IAGP from ClinVar PMID:12713581
- OPA3: IAGP from ClinVar PMID:25741868
- OPN1LW: IAGP from ClinVar PMID:25741868
- P3H1 (prolyl 3-hydroxylase 1): IAGP from ClinVar PMID:25741868
- P3H2: IAGP from ClinVar PMID:25741868
- PAH: IAGP from ClinVar PMID:11486900
- PAK1: IAGP from ClinVar PMID:25741868
- PALB2: IAGP from ClinVar PMID:17200668; IAGP from ClinVar PMID:28492532
- PARL (presenilin associated rhomboid like): IAGP PMID:18846214
- PFKM: IAGP from ClinVar PMID:25741868
- PHIP: IAGP from ClinVar PMID:25741868
- PIK3CA: IAGP from ClinVar PMID:22209294
- PIK3CD: IAGP from ClinVar PMID:28492532
- PITRM1: IAGP from ClinVar PMID:25741868
- PLCG2: IAGP from ClinVar PMID:25741868
- PMS2: IAGP from ClinVar PMID:25741868
- PNKP: IAGP from ClinVar PMID:17576681
- PNPLA6: IAGP from ClinVar PMID:25741868
- PNPO: IAGP from ClinVar PMID:17216302
- PNPT1: IAGP from ClinVar PMID:24088041
- POGLUT1: IAGP from ClinVar PMID:28492532
- POLD1: IAGP from ClinVar PMID:23528559; IAGP from ClinVar PMID:25741868
- POLE: IAGP from ClinVar PMID:24033266; IAGP from ClinVar PMID:27701467; IAGP from ClinVar PMID:28492532
- POLG (DNA polymerase gamma, catalytic subunit): IAGP from ClinVar PMID:15477547; IAGP from ClinVar PMID:25741868
- POLR3B: IAGP from ClinVar; IAGP from ClinVar PMID:22036172
- POMT2: IAGP from ClinVar PMID:28492532
- PPP2R5D (protein phosphatase 2 regulatory subunit B'delta): IAGP from ClinVar PMID:25741868
- PRDM16: IAGP from ClinVar PMID:25741868
- PRKAR1A: IAGP from ClinVar PMID:11115848; IAGP from ClinVar PMID:25741868
- PRPH2: IAGP from ClinVar PMID:11139241; IAGP from ClinVar PMID:16916875
- PRSS56: EXP from CTD PMID:23396134
- PRX: IAGP from ClinVar PMID:28492532
- PSMD12: IAGP from ClinVar PMID:25741868
- PSMG2: IAGP from ClinVar PMID:28492532
- PTCH2: IAGP from ClinVar PMID:28492532
- PTEN: IAGP from ClinVar; IAGP from ClinVar PMID:25741868
- PURA: IAGP from ClinVar PMID:25741868
- PYCR1: IAGP from ClinVar PMID:25741868
- RAC3: IAGP from ClinVar PMID:25741868
- RAD50: IAGP from ClinVar PMID:25741868
- RAD51: IAGP from ClinVar PMID:25741868
- RAPSN: IAGP from ClinVar PMID:12651869
- RASGRF1 (Ras protein specific guanine nucleotide releasing factor 1): EXP from CTD PMID:23396134
- RB1: IAGP from ClinVar PMID:25741868
- RBBP8: IAGP from ClinVar PMID:28492532
- RDH5: EXP from CTD PMID:23396134
- RECQL: IAGP from ClinVar PMID:28492532
- RFX7: IAGP from ClinVar PMID:25741868
- RHAG: IAGP from ClinVar PMID:10467273
- RIMS1: IAGP from ClinVar PMID:28492532
- RINT1: IAGP from ClinVar PMID:28492532
- RLIM: IAGP from ClinVar PMID:25741868
- RNASEH2A: IAGP from ClinVar PMID:25741868
- RPGRIP1L: IAGP from ClinVar PMID:28492532
- RPS20: IAGP from ClinVar PMID:17576681
- RRM2B (ribonucleotide reductase regulatory TP53 inducible subunit M2B): IAGP from ClinVar PMID:18504129
- RTN2 (reticulon 2): IAGP from ClinVar PMID:25741868
- RUNX1: IAGP from ClinVar PMID:23753029
- RYR1: IAGP from ClinVar PMID:11873057; IAGP from ClinVar PMID:25741868; IAGP from ClinVar PMID:28492532
- RYR2: IAGP from ClinVar PMID:12459180
- RYR3: IAGP from ClinVar PMID:28492532
- SCN10A: IAGP from ClinVar PMID:28492532
- SCN11A: IAGP from ClinVar PMID:25741868; IAGP from ClinVar PMID:28492532
- SCN2A: IAGP from ClinVar; IAGP from ClinVar PMID:18414213; IAGP from ClinVar PMID:25741868; 1 more
- SCN4A: IAGP from ClinVar PMID:1310898
- SCN5A: IAGP from ClinVar PMID:12106943; IAGP from ClinVar PMID:24631775
- SCN9A: IAGP from ClinVar PMID:28492532
- SDHA: IAGP from ClinVar PMID:28492532
- SEMA5A (semaphorin 5A): IAGP from ClinVar PMID:25741868
- SEPTIN9: IAGP from ClinVar PMID:16186812
- SERPINA1 (serpin family A member 1): IAGP from ClinVar PMID:10194472
- SETD5 (SET domain containing 5): IAGP from ClinVar PMID:25741868
- SGSH: IAGP from ClinVar PMID:25741868
- SIX6: EXP from CTD PMID:23396134
- SLC22A5: IAGP from ClinVar PMID:15714519
- SLC25A46: IAGP from ClinVar PMID:25741868
- SLC29A3: IAGP from ClinVar PMID:18940313
- SLC2A1: IAGP from ClinVar PMID:21555602
- SLC2A10: IAGP from ClinVar PMID:16550171; IAGP from ClinVar PMID:17935213
- SLC39A13: IAGP from ClinVar PMID:25741868; IAGP from ClinVar PMID:28492532
- SLC6A8: IAGP from ClinVar PMID:25741868
- SLX4: IAGP from ClinVar PMID:21240277
- SMAD3: IAGP from ClinVar PMID:25741868
- SMARCA4 (SWI/SNF related BAF chromatin remodeling complex subunit ATPase 4): IAGP from ClinVar PMID:25741868
- SMARCAL1: IAGP from ClinVar PMID:25741868
- SOS1: IAGP from ClinVar PMID:17143285; IAGP from ClinVar PMID:25741868
- SPATA7: IAGP from ClinVar PMID:25741868
- SPG11: IAGP from ClinVar PMID:18079167; IAGP from ClinVar PMID:25741868
- SPG7 (SPG7 matrix AAA peptidase subunit, paraplegin): IAGP from ClinVar PMID:21623769
- SPINK1: IAGP from ClinVar PMID:10691414; IAGP from ClinVar PMID:17003641
- SPOP: IAGP from ClinVar PMID:25741868
- SPTLC2: IAGP from ClinVar PMID:25741868
- STAT1: IAGP from ClinVar PMID:28492532
- STK11: IAGP from ClinVar PMID:24033266; IAGP from ClinVar PMID:25741868
- STRA6: IAGP from ClinVar PMID:19839040
- STXBP1: IAGP from ClinVar PMID:19557857
- SUCLG2: IAGP from ClinVar PMID:28492532
- SZT2: IAGP from ClinVar PMID:28492532
- TAPT1: IAGP from ClinVar PMID:28492532
- TBL1XR1: IAGP from ClinVar PMID:26769062
- TCF12: IAGP from ClinVar PMID:23354436
- TCF4: IAGP from ClinVar; IAGP from ClinVar PMID:25741868
- TERT: IAGP from ClinVar PMID:28492532
- TGFBR1: IAGP from ClinVar PMID:16596670; IAGP from ClinVar PMID:25741868
- TGFBR2: IAGP from ClinVar PMID:21270064
- TMEM127 (transmembrane protein 127): IAGP from ClinVar PMID:20154675
- TMPO: IAGP from ClinVar PMID:28492532
- TNC: IAGP from ClinVar PMID:25741868
- TNFRSF13B: IAGP from ClinVar PMID:16007086
- TNFRSF4 (TNF receptor superfamily member 4): IAGP from ClinVar PMID:28492532
- TNXB: IAGP from ClinVar PMID:25741868
- TP63: IAGP from ClinVar PMID:10535733
- TRA2B: IAGP from ClinVar PMID:25741868
- TRAF7: IAGP from ClinVar PMID:25741868
- TRPS1: IAGP from ClinVar PMID:11112658
- TRPV4: IAGP from ClinVar PMID:15152081; IAGP from ClinVar PMID:28492532
- TSC2: IAGP from ClinVar PMID:25741868
- TTN: IAGP from ClinVar; IAGP from ClinVar PMID:22335739; IAGP from ClinVar PMID:25589632; 1 more
- TUBB (tubulin beta class I): IAGP from ClinVar PMID:25741868
- TUBB3 (tubulin beta 3 class III): IAGP from ClinVar PMID:25741868
- TUBB4A (tubulin beta 4A class IVa): IAGP from ClinVar PMID:24526230; IAGP from ClinVar PMID:25741868
- TULP1: IAGP from ClinVar PMID:25741868
- TYR: IAGP from ClinVar PMID:13680365; IAGP from ClinVar PMID:25577957
- UNC80: IAGP from ClinVar PMID:26545877
- UNG: IAGP from ClinVar PMID:17029639
- USH2A: IAGP from ClinVar PMID:10729113; IAGP from ClinVar PMID:17085681
- VDR: susceptibility, IAGP PMID:21897619
- VPS13B: IAGP from ClinVar; IAGP from ClinVar PMID:28492532
- VRK1: IAGP from ClinVar PMID:18414213
- WAC: IAGP from ClinVar PMID:25741868
- WDR45: IAGP from ClinVar PMID:23176820
- WHRN: IAGP from ClinVar PMID:21569298
- WWOX: IAGP from ClinVar PMID:28492532
- XRCC4: IAGP from ClinVar PMID:25741868
- YARS2: IAGP from ClinVar PMID:25741868
- ZBTB10 (zinc finger and BTB domain containing 10): IAGP from ClinVar PMID:25741868
- ZBTB20: IAGP from ClinVar PMID:25741868
- ZNF469: IAGP from ClinVar; IAGP from ClinVar PMID:25741868
- ZNF532: IAGP from ClinVar PMID:25741868

Genes annotated directly: IAGP from ClinVar (56):
TRIOBP, HSPB1, HCFC1, CTNNB1, TCF20, ANK2, EEF2, SLC6A1, ZIC1, RPS23, UBE2A, UTRN, TOPORS, CREBBP, CNOT1, OPHN1, CSNK2B, ANKRD11, LRPPRC, MATR3, ATP2B1, KCNA1, MT-CYB, MACF1, ADAMTS17,
LTBP4, NSUN2, CAMTA1, MFN1, B4GALNT1, DDHD1, GRIN2A, ASH1L, USP9X, OXA1L, SLC6A2, EFCAB5, KDM1A, SCAF1, CHD1, KAT6A, SYNE4, TANC2, MT-ND4, MYH15, PC, HNRNPU, PAX6, PIGL, SIRT5,
TMLHE, LINS1, GABRA6, SCAPER, CTCF, PNPLA3

Shown not to apply (2):
- HGF : no association, IAGP PMID:19060265
- IGF1 : no association, IAGP PMID:21976954

Further genes annotated to more specific terms (111):
ABCA1, ABLIM2, AEBP1, AIPL1, ALDH1L1, ALOXE3, ANAPC1, ANKMY2, ARR3, ASPM, ATAT1, BBS12, BCKDK, CABP4, CACNA1F, CD109, CEP78, CFHR2, CIAO3, CNP, CPSF1, DUT, EGFLAM, ELAVL4, EML6,
EPHA8, FHIP1A, FLII, FOXG1, FUCA2, GNA14, GNAT1, GNB3, GRB7, GRK1, GRM6, GZF1, HLA-DQB1, HMX2, HSD17B14, IL36B, INA, ITGA2, KMT2E, KRTAP9-2, LAMA5, LGMN, LIMK1, LOC126862124, LOXL3,
LRIT3, LRP1B, LRP6, LRPAP1, MCL1, NEIL2, NFKB1, NLRP9, NRCAM, NYX, P4HA2, PAK3, PAXBP1, PDE6B, PGAP1, PGS1, PIGT, PKD1, POC5, POLA1, PRIMPOL, PRKAA2, PRPF38B, PTPRZ1, PYGM,
RABEPK, RALGAPB, RBP3, RHO, RIMS2, RLBP1, RPE65, RPGR, RPL4, SAG, SCO2, SEMA3C, SIPA1L2, SLC24A1, SLC25A25, SLC28A1, SLC35E2B, SLC39A5, SLC6A19, SLITRK6, SNTG2, SPAG1, ST14, STAC2, SYT1,
TGFB3, TRIP12, TRPM1, TRPV3, VCAN, WDR19, ZC3H13, ZNF446, ZNF536, ZNF644, ZNF692

Disease: myopia
A refractive error characterized by the inability to see farther objects clearly.
Identifier: DOID:11830
Synonyms: myopias; near-sightedness; nearsightedness; near vision; short-sightedness
Parent terms: is a refractive error
Child terms with annotated genes: congenital stationary night blindness (26); joint laxity, short stature, and myopia (1); Donnai-Barrow syndrome (1); multiple epiphyseal dysplasia with myopia and deafness (1); Cohen syndrome (2); degenerative myopia (2); Myopia 25, Autosomal Dominant (5); Myopia 27 (1); Myopia 23, Autosomal Recessive (1); High Myopia (99); Myopia 22, Autosomal Dominant (1); Myopia 21, Autosomal Dominant (1); Myopia 28 (1); Myopia 6 (1); Myopia 2 (1); Hamamy Syndrome (1); MASS Syndrome (3); Myopia 24, Autosomal Dominant (1); Myopia 26, X-Linked, Female-Limited (1)
